Gene list: MP_ABNORMAL_INCUS_MORPHOLOGY
Species: Mus musculus
Database: MSigDB 2026.2.Mm, Mammalian Phenotype Ontology
Description: any structural anomaly of the anvil-shaped, central bone of the three auditory ossicles which articulates with the head of the malleus anteromedially and the stapes inferomedially; its parts include: a body which articulates with the head of the malleus, and to which the superior ligament of the incus is attached (to the roof of the middle ear cavity); a long crus down to the lentiform process (lenticular process) which articulates with the stapes; and a short crus to which the posterior ligament of the incus is attached
Exact source: MP:0005106

Members (24):
- Chd7 (chromodomain helicase DNA binding protein 7)
- Dlx2 (distal-less homeobox 2)
- Ece1 (endothelin converting enzyme 1)
- Ednra (endothelin receptor type A)
- Emx2 (empty spiracles homeobox 2)
- Eya1 (EYA transcriptional coactivator and phosphatase 1)
- Fgfr1 (fibroblast growth factor receptor 1)
- Fgfr3 (fibroblast growth factor receptor 3)
- Foxc2 (forkhead box C2)
- Foxi3 (forkhead box I3)
- Gata3 (GATA binding protein 3)
- Gdf6 (growth differentiation factor 6)
- Hoxa2 (homeobox A2)
- Kl (klotho)
- Nog (noggin)
- Otx2 (orthodenticle homeobox 2)
- Pou3f3 (POU domain, class 3, transcription factor 3)
- Prrx1 (paired related homeobox 1)
- Rara (retinoic acid receptor, alpha)
- Scube3 (signal peptide, CUB domain, EGF-like 3)
- Six1 (sine oculis-related homeobox 1)
- Tbx1 (T-box 1)
- Tfap2a (transcription factor AP-2, alpha)
- Tnfrsf11b (tumor necrosis factor receptor superfamily, member 11b (osteoprotegerin))
